# Ybey

Organism: Mus musculus
Source: miEAA, miRTarBase mature

microRNAs (47):
mmu-miR-105, mmu-miR-1194, mmu-miR-1264-3p, mmu-miR-129-1-3p, mmu-miR-129-2-3p, mmu-miR-129-5p, mmu-miR-139-5p, mmu-miR-150-5p, mmu-miR-1896, mmu-miR-1949, mmu-miR-1971, mmu-miR-1981-5p, mmu-miR-291a-3p, mmu-miR-294-3p, mmu-miR-295-3p, mmu-miR-297b-3p, mmu-miR-302a-3p, mmu-miR-302b-3p, mmu-miR-302d-3p, mmu-miR-3064-5p, mmu-miR-3071-5p, mmu-miR-3085-3p, mmu-miR-3086-3p, mmu-miR-3110-5p, mmu-miR-331-5p,
mmu-miR-344b-3p, mmu-miR-3471, mmu-miR-425-5p, mmu-miR-465a-5p, mmu-miR-465b-5p, mmu-miR-465c-5p, mmu-miR-466a-3p, mmu-miR-466b-3p, mmu-miR-466c-3p, mmu-miR-466d-3p, mmu-miR-466e-3p, mmu-miR-466n-3p, mmu-miR-466p-3p, mmu-miR-467g, mmu-miR-489-3p, mmu-miR-5098, mmu-miR-5112, mmu-miR-5125, mmu-miR-5127, mmu-miR-669f-3p, mmu-miR-669m-3p, mmu-miR-878-3p
